# Nucleus of the solitary tract, medial part

Organism: Mus musculus
Source: Enrichr library Allen Brain Atlas
Set type: genes expressed above or below the brain average in a brain structure
Resource: http://www.brain-map.org/

Up-regulated or higher (301):
Ankrd61, Siglece, Mospd3, Vrtn, Tmem39a, Nynrin, Mgat4a, Wdr70, Sumo3, Apc2, A4galt, Gmpr, Lhx1, Wif1, Leprot, Plac8, Kat5, Nod1, Chrnb1, Ddx11, Plaat5, Ggn, Eps8l1, Scrib, Mad1l1,
Zfp786, ZNF773, Mvd, C3ORF33, Nodal, Prg3, Sack1b, Rgn, Foxo4, Rrm1, Cst11, Lsp1, Ift74, C16ORF58, Galnt12, Sox11, Sdr16c5, Asb2, Sox9, Asb14, ADSS, Pigx, Dll4, Crebl2, Pus7,
LOC100505478, Ly6g6c, Ar, Ptch1, Tns1, Jak3, Abcc8, Tmco5a, Lin54, Kcnj14, Npff, Psen1, Xpnpep2, Or10j5, Zfx, C16ORF62, Samhd1, Ssr1, Fech, Folr2, Tmem208, Fdps, Gal, Tyms, Sfmbt1,
Zfhx4, Bet1, Nrl, Adam9, Marchf8, Pcsk4, Cog5, Nfatc2ip, Nkrf, Abhd10, Cd80, Mrpl10, Rgs10, Bend3, Col8a1, Phf6, Ghsr, Izumo1r, Gpr75, Hectd3, Ttc34, Taf5, Prpf3, Ubfd1, Taar9,
Mafk, Ipo8, Pax4, Ubr1, St8sia4, Parn, Dmbx1, Iqch, Pikfyve, Plscr4, Arhgap29, Plekhn1, Ccl17, Bpifa3, Rida, Lpin1, Hdhd3, Creb3l2, Clcn5, Plin2, Lrrc52, Atp1b4, Aldh1a3, Plekha3, Agr2,
Gjb3, Kdm5d, Ankrd28, S1pr3, Cngb3, Apoa5, Kcna7, Clec1a, Gemin5, Dnajb7, Tcirg1, ERVFRD-1, Jag2, Scgb3a1, Mfap5, Gadd45gip1, Arl2, Etv3, Lysmd1, Dcun1d4, Acsl3, Tgif1, Or10c1, Scamp3, Scaper,
Tent5d, Itpkb, Dnase1l3, Tyw3, Stk17b, Greb1l, Zfp341, Adamtsl4, Zfp512, Fam170a, Hoxb5, Wt1, Gabrr2, Zmym4, Acp6, Tmem225, Tbx6, Sc5d, Mrpl22, C12ORF73, Gimap1-gimap5, Tagln2, Pafah1b3, Zfp846, Ntrk1,
Scgn, Zfp704, Farsb, Trpv1, Ubxn10, Ptgr2, Slc7a7, Mthfsd, DEFB116, Art5, C1galt1c1, Rem1, Lfng, Lmx1a, Kcnj13, P2ry14, Txnrd3, Nek9, Mettl15, Ampd2, Olig3, Mrpl19, Tmem192, Igdcc4, Cln8,
Hoxc4, Psmf1, Helt, Lrrc34, Mavs, Alms1, Apcs, Rasgrp3, Gab1, Slc18a3, Gpbp1l1, Dsc2, Nus1, Mpz, Ghr, Kcna5, Hmmr, Caprin2, Bhmt2, Commd8, Lipt2, Cecr2, Slc39a6, Kcnk18, KIAA0391,
Hjurp, Ing1, Phox2b, Pde3b, Dcdc5, Cpa4, Klkb1, Ints11, Mier3, Idua, Fign, Rpl12, Ido1, Il4ra, Hmx1, Mgam, Atg14, Lrsam1, C1qtnf6, C1ORF53, C12ORF56, Elf4, Fgfr4, Lyzl6, Pax8,
Sycp3, Tex11, Sfxn5, Hoxa2, Stx2, Slc9d1, Cd109, Rhbdf1, Oat, Klf1, Mpp1, Slc25a40, Lhfpl2, Chrm5, Fn1, Riiad1, Cst7, Ubxn7, Zic3, Txn1, Mab21l2, TAZ, C19ORF44, Stx17, Rbms3,
Hoxb2, Csgalnact2, Sftpc, Tmem43, Ccdc82, Lrriq4, Eif3f, Tlr7, Ly6g6d, Abcc9, Sat2, Wfikkn1, Bbs1, Phox2a, Armcx5, Tyw2, Slco1c1, Nsdhl, Kcnd1, Mmut, Eif5, Bivm, Aif1, Spint4, Msgn1,
Nmral1

Down-regulated or lower (300):
A3galt2, Acad10, Accs, Acp2, Adam11, Agxt, Ahsa1, Alas1, Aldh3a2, Alg3, Alkbh7, Ambn, Ang, Anpep, Anxa13, Apip, Araf, Arf6, Arhgap45, Armc5, Atg10, Atg13, Aup1, Banp, Bcl2l10,
Bhlha15, Blk, Bpifb4, Brox, Bspry, Btn1a1, C10ORF32, C11ORF24, C12ORF10, C14ORF39, C16ORF70, C1ORF177, C1ORF54, C5ORF30, Calhm2, Carm1, Cbx2, Ccdc7a, Ccl22, Ccnb1, Ccng1, Ccnl2, Cd40, Cdc42ep1, Cdc42ep2,
Cenpm, Cep57l1, Ces4a, Chd1, Chd1l, Cldn18, Cldn6, Cnot10, Cog2, Cog8, Col18a1, Comt, Coro1a, Cort, Cox7a2, Cpa3, Cryz, Csta1, Ctla4, Cwf19l1, Cxcl17, Cybrd1, CYP3A5, Dcaf12, Degs2,
Dhx30, Dnajb11, Dpagt1, Dpep1, Dync1li1, Ebp, Ect2, Eef1g, Efcab5, Eif3m, Eif4ebp2, Emp3, Enox1, Epsti1, Ern1, Exosc7, F2rl1, FAHD2B, Fam20b, Fam47c, Farp2, Fblim1, Fbxo32, Fbxo4, Fbxw4,
Fermt1, Fgb, Fgf3, Fgg, Fiz1, Flcn, Fmo1, Fmo2, Fubp1, FUT10, Gast, Gata5, Gatd1, Gbp7, Gin1, Gpn3, Gpr3, Gps1, Grhl1, Hacl2, Heatr6, Herc1, Hoxb1, Hsd3b2, Hyal1,
Ido2, Igsf9, Il17b, Il18, Isca1, Kdm3a, Kif18a, Kmt5b, Kras, Lect2, Lenep, Lmbr1, Lox, Lrrc40, Lyplal1, Lyrm2, Mab21l3, Mageh1, Gck, Matn4, Mbl2, Mcoln2, Med22, Med27, Mettl22,
Mettl25b, Mettl8, Mfap2, Mfge8, Mical2, Miox, Mgat1, Mpg, Mprip, Mrps16, Mtif2, Mtmr10, Mtx1, Myf6, Myl6b, Nmi, Nadsyn1, Nck2, Ndufb11, Necap2, Nedd4l, Nipal2, Nkd1, Nono, Nop16,
Nox4, Nrap, Nudc, Nup42, Nupr1, Nxnl1, Ocm, Olah, Or4b1, Or4k2, Osgep, P3h3, Padi6, Pafah1b2, Pank1, Pank3, Pck2, Pdilt, Pdzd4, Pecr, Pglyrp1, Phlda1, Phtf2, Pigyl, Plec,
Plek2, Plekhf1, Poglut2, Polr1g, Polr3f, Prr12, Psmb8, Rad51ap1, Rbbp6, Rcc1, Rcc1l, Rcn3, Reep3, Rfc4, Rhebl1, Riok2, Rln1, Rnase13, Rnasek, Rnf144b, Rnf180, Rnf2, Rnf8, Rnpc3, Rpap2,
Rpe, Rps15, Rsph14, Rtn4rl1, Sar1a, Sds, Sdhc, Sema5b, Senp1, SERPINA1, Serpinb11, SERPINB4, Serpinc1, Sh3bp2, Sh3yl1, Shmt1, Sirt3, Slc15a2, Slc23a1, Slc25a35, Slc35f4, Slc3a1, Slc4a1ap, Slc5a11, Slc6a14,
Smc5, Smpd2, Smpd4, Smtnl1, Snrnp70, Spats2, Spp2, Srpk3, Srpx2, Ssr3, Ssx2ip, Stag2, Sytl4, Tagap, Tbc1d13, Tdrd3, Tecpr1, Tex13a, Tgm4, Tlcd4, Tlr6, Tmbim6, Tmem168, Tmem179b, Tpsg1,
Tram1, Trp53rkb, Tspan10, Tspyl1, Ttc36, Twsg1, Ube2h, Ube2t, Ucp2, Uhrf1, Upk3a, Vmac, Vti1b, Wdr5, Xpo1, Xrcc2, Xrcc4, Yipf5, Zc3h10, Zcchc9, Zfand6, Zfpl1, ZNF644, Zscan20, Zswim1
